GO term: protein-phosphocysteine-L-ascorbate-phosphotransferase system transporter activity
Species: Escherichia coli K-12
Database: Gene Ontology annotations
Description: Catalysis of the PEP-dependent, phosphoryl transfer-driven transport of substances across a membrane. The transport happens by catalysis of the reaction: protein S-phosphocysteine + L-ascorbate(out) = protein cysteine + L-ascorbate-6-phosphate(in).
Identifier: GO:0090585
Parent terms: is a protein-phosphocysteine-sugar phosphotransferase activity
Aspect: molecular function
Evidence codes: IBA biological aspect of ancestor; IDA direct assay; IMP mutant phenotype; NAS non-traceable author statement

Genes annotated directly (5):
- ulaA (L-ascorbate specific PTS enzyme IIC component): enables, IDA PMID:12644495; IBA
- sgcA (putative PTS enzyme IIA component SgcA): enables, IBA
- ulaB (L-ascorbate specific PTS enzyme IIB component): enables, IMP PMID:12644495
- cmtB (mannitol-specific PTS enzyme IIA component CmtB): enables, IBA
- ulaC (L-ascorbate specific PTS enzyme IIA component): enables, IMP PMID:12644495; IBA

Complexes and other annotated entities (1):
- L-ascorbate-specific enzyme II complex: enables, NAS PMID:12644495
